EPI-2593-1 (RUNX1)
Homo sapiens, Harmonizome dataset NURSA Protein Complexes

Set type: protein complex
Association: protein-protein complex associations by identification of protein in complex recovered using IP-MS
Measurement: protein complex by immuno-precipitation followed by mass spectrometry

Genes (118):
- ACTG1 (actin gamma 1)
- ACTG2 (actin gamma 2, smooth muscle)
- ALDOA (aldolase, fructose-bisphosphate A)
- ANKHD1-EIF4EBP3 (ANKHD1-EIF4EBP3 readthrough)
- ANXA2 (annexin A2)
- API5 (apoptosis inhibitor 5)
- CBFB (core-binding factor subunit beta)
- CCAR2 (cell cycle and apoptosis regulator 2)
- CCDC157 (coiled-coil domain containing 157)
- CCT7 (chaperonin containing TCP1 subunit 7)
- CHTF18 (chromosome transmission fidelity factor 18)
- CPSF1 (cleavage and polyadenylation specific factor 1)
- CTNND1 (catenin delta 1)
- DDX19A (DEAD-box helicase 19A)
- DDX46 (DEAD-box helicase 46)
- DDX52 (DExD-box helicase 52)
- DNM2 (dynamin 2)
- DSP (desmoplakin)
- FKBP15 (FKBP prolyl isomerase family member 15)
- FRYL (FRY like transcription coactivator)
- FUS (FUS DNA/RNA binding protein)
- GAPDH (glyceraldehyde-3-phosphate dehydrogenase)
- GATAD2B (GATA zinc finger domain containing 2B)
- GPI (glucose-6-phosphate isomerase)
- GTF2I (general transcription factor IIi)
- GTSE1 (G2 and S-phase expressed 1)
- HCFC1 (host cell factor C1)
- HLTF (helicase like transcription factor)
- HNRNPD (heterogeneous nuclear ribonucleoprotein D)
- HNRNPH1 (heterogeneous nuclear ribonucleoprotein H1)
- HNRNPK (heterogeneous nuclear ribonucleoprotein K)
- HNRNPM (heterogeneous nuclear ribonucleoprotein M)
- HNRNPU (heterogeneous nuclear ribonucleoprotein U)
- HNRNPUL1 (heterogeneous nuclear ribonucleoprotein U like 1)
- HSP90AA1 (heat shock protein 90 alpha family class A member 1)
- HSP90AB1 (heat shock protein 90 alpha family class B member 1)
- HSPA1B (heat shock protein family A (Hsp70) member 1B)
- HSPA2 (heat shock protein family A (Hsp70) member 2)
- HSPA5 (heat shock protein family A (Hsp70) member 5)
- HSPA6 (heat shock protein family A (Hsp70) member 6)
- HSPA8 (heat shock protein family A (Hsp70) member 8)
- HSPB1 (heat shock protein family B (small) member 1)
- HSPD1 (heat shock protein family D (Hsp60) member 1)
- KHSRP (KH-type splicing regulatory protein)
- KIF23 (kinesin family member 23)
- KIFC1 (kinesin family member C1)
- LMO7 (LIM domain 7)
- MAD1L1 (mitotic arrest deficient 1 like 1)
- MAP2K2 (mitogen-activated protein kinase kinase 2)
- MATR3 (matrin 3)
- MKI67 (marker of proliferation Ki-67)
- NACA (nascent polypeptide associated complex subunit alpha)
- NCOR1 (nuclear receptor corepressor 1)
- NCOR2 (nuclear receptor corepressor 2)
- NONO (non-POU domain containing octamer binding)
- NPM1 (nucleophosmin 1)
- NSUN5 (NOP2/Sun RNA methyltransferase 5)
- NUMA1 (nuclear mitotic apparatus protein 1)
- PARP1 (poly(ADP-ribose) polymerase 1)
- PCBP3 (poly(rC) binding protein 3)
- PFKP (phosphofructokinase, platelet)
- PKP3 (plakophilin 3)
- PLIN3 (perilipin 3)
- PNO1 (partner of NOB1 homolog)
- PTBP1 (polypyrimidine tract binding protein 1)
- QSER1 (glutamine and serine rich 1)
- RACGAP1 (Rac GTPase activating protein 1)
- RAD50 (RAD50 double strand break repair protein)
- RBBP4 (RB binding protein 4, chromatin remodeling factor)
- RBBP7 (RB binding protein 7, chromatin remodeling factor)
- RBM14 (RNA binding motif protein 14)
- RBM4 (RNA binding motif protein 4)
- RCOR1 (REST corepressor 1)
- RFC1 (replication factor C subunit 1)
- RFC2 (replication factor C subunit 2)
- RFC3 (replication factor C subunit 3)
- RFC5 (replication factor C subunit 5)
- RIF1 (replication timing regulatory factor 1)
- RPL13 (ribosomal protein L13)
- RPRD2 (regulation of nuclear pre-mRNA domain containing 2)
- RUNX1 (RUNX family transcription factor 1)
- RUVBL1 (RuvB like AAA ATPase 1)
- RUVBL2 (RuvB like AAA ATPase 2)
- RXRB (retinoid X receptor beta)
- SART1 (spliceosome associated factor 1, recruiter of U4/U6.U5 tri-snRNP)
- SBNO1 (strawberry notch homolog 1)
- SCAF11 (SR-related CTD associated factor 11)
- SERPINB4 (serpin family B member 4)
- SHC1 (SHC adaptor protein 1)
- SP1 (Sp1 transcription factor)
- SUV39H1 (SUV39H1 histone lysine methyltransferase)
- TAF10 (TATA-box binding protein associated factor 10)
- TAF6 (TATA-box binding protein associated factor 6)
- TARDBP (TAR DNA binding protein)
- TBL1XR1 (TBL1X/Y related 1)
- TBL1Y (transducin beta like 1 Y-linked)
- TCF3 (transcription factor 3)
- TOP2A (DNA topoisomerase II alpha)
- TP53BP1 (tumor protein p53 binding protein 1)
- TPI1 (triosephosphate isomerase 1)
- TRADD (TNFRSF1A associated via death domain)
- TSPYL1 (TSPY like 1)
- TUBA1C (tubulin alpha 1c)
- TUBA3E (tubulin alpha 3e)
- TUBB (tubulin beta class I)
- TUBB2A (tubulin beta 2A class IIa)
- TUBB4B (tubulin beta 4B class IVb)
- TUBB6 (tubulin beta 6 class V)
- UBA1 (ubiquitin like modifier activating enzyme 1)
- UBA5 (ubiquitin like modifier activating enzyme 5)
- UBAP2L (ubiquitin associated protein 2 like)
- UBR5 (ubiquitin protein ligase E3 component n-recognin 5)
- VIM (vimentin)
- XRCC6 (X-ray repair cross complementing 6)
- YEATS2 (YEATS domain containing 2)
- YWHAG (tyrosine 3-monooxygenase/tryptophan 5-monooxygenase activation protein gamma)
- YWHAZ (tyrosine 3-monooxygenase/tryptophan 5-monooxygenase activation protein zeta)
- ZNF148 (zinc finger protein 148)
